Organism: Homo sapiens
Source: miEAA, GO Annotations indirect mature

microRNAs (4):
- hsa-miR-27b-3p
- hsa-miR-98-5p
- hsa-miR-200b-3p
- hsa-miR-320a-3p

microRNA set: mitochondrial ncRNA surveillance (GO:0035945)
